DNA-binding transcription activator activity
Saccharomyces cerevisiae S288C, Gene Ontology annotations

A DNA-binding transcription factor activity that activates or increases transcription of specific gene sets.

Identifier: GO:0001216
Parent terms: is a DNA-binding transcription factor activity
Child terms with annotated genes: DNA-binding transcription activator activity, RNA polymerase II-specific (55)
Aspect: molecular function
Evidence codes: IBA biological aspect of ancestor

Genes annotated directly (2):
- TYE7 (Tye7p): enables, IBA
- HMS1 (Hms1p): enables, IBA

Further genes annotated to more specific terms (55):
RDS2 UGA3 ECM22 STB3 GAL4 FKH1 CST6 PHO2 YAP3 GCN4 PDR3 RGT1 MET4 FLO8 MCM1 LEU3 PUT3 UPC2 ZNF1 CAT8 PIP2 ABF1 AZF1 INO4 GAT1
GCR1 PDR1 SKO1 RPN4 ROX1 YAP1 CRZ1 CBF1 INO2 FPR1 HAP2 MAC1 CAD1 ARR1 ACA1 SWI6 MBP1 TEC1 STP2 XBP1 FZF1 YAR1 HAP3 STP1 SIP4
HAP1 MET28 REB1 SWI4 OAF1
